rachis wide
Caenorhabditis elegans, WormBase phenotype annotations

The width of the nucleus-free core of germline cytoplasm in the gonad is larger compared to control animals.

Identifier: WBPhenotype:0001943
Parent terms: is a rachis morphology variant

Genes whose perturbation gives this phenotype (63):
- noah-2 (PAN domain protein): (RNAi) WBPaper00038381
- T02H6.3 (BgtE-): (RNAi) WBPaper00038381
- C14C11.4 (CUB-like domain-containing protein): (RNAi) WBPaper00038381
- ect-2 (Protein ECT2): (RNAi) WBPaper00038381
- fasn-1 (Fatty acid synthase): (RNAi) WBPaper00038381
- lin-45 (Raf homolog serine/threonine-protein kinase): (RNAi) WBPaper00038381
- osgn-1 (FAD/NAD(P)-binding domain-containing protein;Oxidative stress induced growth inhibitor homolog osgn-1;Pyr_redox_2 domain-containing protein): (RNAi) WBPaper00038381
- hsp-90 (Heat shock protein 90): (RNAi) WBPaper00038381
- Y54H5A.2 (Protein HGH1 homolog): (RNAi) WBPaper00038381
- mam-4 (MAM domain-containing protein): (RNAi) WBPaper00038381
- itr-1 (Inositol 1,4,5-trisphosphate receptor itr-1): (RNAi) WBPaper00038381
- csn-6 (COP9 signalosome complex subunit 6): (RNAi) WBPaper00038381
- F21D5.7 (Signal recognition particle 54 kDa protein): (RNAi) WBPaper00038381
- fbxa-215 (F-box domain-containing protein): (RNAi) WBPaper00038381
- R186.3 (ADP-ribosylation factor-related protein 1): (RNAi) WBPaper00038381
- mpk-1 (Mitogen-activated protein kinase mpk-1): (RNAi) WBPaper00038381
- zmp-2 (Matrix metalloproteinase-B): (RNAi) WBPaper00038381
- let-502 (Rho-associated protein kinase let-502): (RNAi) WBPaper00038381
- mdt-17 (Mediator of RNA polymerase II transcription subunit 17): (RNAi) WBPaper00038381
- ZC376.8 (DUF236 domain-containing protein): (RNAi) WBPaper00038381
- F48G7.5 (ShKT domain-containing protein): (RNAi) WBPaper00038381
- ostd-1 (Dolichyl-diphosphooligosaccharide--protein glycosyltransferase subunit 2): (RNAi) WBPaper00038381
- Y41E3.1 (Sulfatase domain-containing protein): (RNAi) WBPaper00038381
- mek-2 (Dual specificity mitogen-activated protein kinase kinase mek-2): (RNAi) WBPaper00038381
- rog-1 (IRS-type PTB domain-containing protein): (RNAi) WBPaper00038381
- nmy-2 (Myosin-11): (RNAi) WBPaper00038381
- cyk-4 (Rac GTPase-activating protein 1): (RNAi) WBPaper00038381
- eif-3.D (Eukaryotic translation initiation factor 3 subunit D): (RNAi) WBPaper00038381
- gei-4 (BZIP domain-containing protein): (RNAi) WBPaper00038381
- rmd-1 (Regulator of microtubule dynamics protein 1): (RNAi) WBPaper00038381
- ani-2 (Anillin-like protein 2): (RNAi) WBPaper00038381
- clec-208 (C-type lectin domain-containing protein): (RNAi) WBPaper00038381
- let-765 (Protein strawberry notch homolog): (RNAi) WBPaper00038381
- hst-1 (Heparan sulfate N-sulfotransferase 1): (RNAi) WBPaper00038381
- nssp-34 (neuronal small secreted protein): (RNAi) WBPaper00038381
- sqv-4 (UDP-glucose 6-dehydrogenase): (RNAi) WBPaper00038381
- gna-2 (glucosamine-phosphate N-acetyltransferase): (RNAi) WBPaper00038381
- oma-1 (CCCH-type zinc finger protein oma-1): (RNAi) WBPaper00038381
- tat-5 (Phospholipid-transporting ATPase;putative phospholipid-transporting ATPase tat-5): (RNAi) WBPaper00038381
- gld-2 (Poly(A) RNA polymerase gld-2;polynucleotide adenylyltransferase): (RNAi) WBPaper00038381
- cars-1 (Cysteine--tRNA ligase, cytoplasmic): (RNAi) WBPaper00038381
- E02H9.3 (Peptidase M23): (RNAi) WBPaper00038381
- rab-11.1 (Ras-related protein rab-11.1): (RNAi) WBPaper00038381
- C49A9.9 (FHA domain-containing protein): (RNAi) WBPaper00038381
- srpa-68 (Signal recognition particle subunit SRP68): (RNAi) WBPaper00038381
- sptf-3 (Specificity protein transcription factor 3): (RNAi) WBPaper00038381
- thoc-2 (THO complex subunit 2): (RNAi) WBPaper00038381
- ints-4 (Integrator complex subunit 4/Protein SIEL C-terminal Ig-like domain-containing protein): (RNAi) WBPaper00038381
- pod-1 (Coronin-7): (RNAi) WBPaper00038381
- unc-45 (UNC-45/Cro1/She4 central domain-containing protein): (RNAi) WBPaper00038381
- pap-1 (Poly(A) polymerase): (RNAi) WBPaper00038381
- rho-1 (Ras-like GTP-binding protein rhoA): (RNAi) WBPaper00038381
- acs-1 (Medium-chain acyl-CoA ligase ACSF2, mitochondrial): (RNAi) WBPaper00038381
- pgm-3 (Phosphoacetylglucosamine mutase): (RNAi) WBPaper00038381
- hmgs-1 (Hydroxymethylglutaryl-CoA synthase): (RNAi) WBPaper00038381
- R186.8 (39S ribosomal protein L33, mitochondrial): (RNAi) WBPaper00038381
- aars-2 (Alanine--tRNA ligase, cytoplasmic): (RNAi) WBPaper00038381
- arp-11 (Actin-related protein 10): (RNAi) WBPaper00038381
- fem-3 (Sex-determination protein fem-3): (RNAi) WBPaper00038381
- dvc-1 (DNA-dependent metalloprotease dvc-1): (RNAi) WBPaper00038381
- atln-1 (GB1/RHD3-type G domain-containing protein): (RNAi) WBPaper00038381
- aco-2 (putative aconitate hydratase, mitochondrial): (RNAi) WBPaper00038381
- act-4 (Actin;Actin-4): (RNAi) WBPaper00038381
